GO term: pyrimidine deoxyribonucleotide biosynthetic process
Species: Mus musculus
Database: Gene Ontology annotations
Description: The chemical reactions and pathways resulting in the formation of a pyrimidine deoxyribonucleotide, a compound consisting of nucleoside (a pyrimidine base linked to a deoxyribose sugar) esterified with a phosphate group at either the 3' or 5'-hydroxyl group of the sugar.
Identifier: GO:0009221
Synonyms: pyrimidine deoxyribonucleotide anabolism; pyrimidine deoxyribonucleotide biosynthesis; pyrimidine deoxyribonucleotide formation; pyrimidine deoxyribonucleotide synthesis
Parent terms: is a pyrimidine nucleotide biosynthetic process; is a pyrimidine deoxyribonucleotide metabolic process; is a 2'-deoxyribonucleotide biosynthetic process
Child terms with annotated genes: dUMP biosynthetic process (2); dUDP biosynthetic process (3); dUTP biosynthetic process (1); dTMP biosynthetic process (10); dTDP biosynthetic process (2); dTTP biosynthetic process (5); dCDP biosynthetic process (1); pyrimidine deoxyribonucleotide salvage (1)
Aspect: biological process
Evidence codes: IEA electronic annotation

Genes annotated directly (1):
- Dut (deoxyuridine triphosphatase): involved in, IEA

Further genes annotated to more specific terms (14):
- Cdadc1 (cytidine and dCMP deaminase domain containing 1)
- Cmpk1 (cytidine/uridine monophosphate kinase 1)
- Cmpk2 (cytidine/uridine monophosphate kinase 2)
- Dctd (dCMP deaminase)
- Dtymk (deoxythymidylate kinase)
- Nme1 (NME/NM23 nucleoside diphosphate kinase 1)
- Nme2 (NME/NM23 nucleoside diphosphate kinase 2)
- Nme3 (NME/NM23 nucleoside diphosphate kinase 3)
- Rrm1 (ribonucleotide reductase M1)
- Rrm2 (ribonucleotide reductase M2)
- Shmt1 (serine hydroxymethyltransferase 1 (soluble))
- Tbpl1 (TATA box binding protein-like 1)
- Tk1 (thymidine kinase 1)
- Tyms (thymidylate synthase)
